detection of mechanical stimulus involved in sensory perception
Bos taurus, Gene Ontology annotations

The series of events in which a mechanical stimulus is received and converted into a molecular signal as part of sensory perception.

Identifier: GO:0050974
Synonyms: sensory detection of mechanical stimulus; sensory detection of mechanical stimulus during sensory perception; sensory perception, sensory detection of mechanical stimulus; sensory perception, sensory transduction of mechanical stimulus; sensory transduction of mechanical stimulus; sensory transduction of mechanical stimulus during sensory perception
Parent terms: is a detection of stimulus involved in sensory perception; is a detection of mechanical stimulus; part of sensory perception of mechanical stimulus
Child terms with annotated genes: detection of mechanical stimulus involved in sensory perception of sound (5); detection of mechanical stimulus involved in sensory perception of pain (3); detection of mechanical stimulus involved in sensory perception of touch (1)
Aspect: biological process
Evidence codes: IBA biological aspect of ancestor; IEA electronic annotation

Genes annotated directly (4):
- TRPA1 (transient receptor potential cation channel subfamily A member 1): involved in, IEA
- SCN11A (sodium voltage-gated channel alpha subunit 11): involved in, IEA
- LHFPL5 (LHFPL tetraspan subfamily member 5): involved in, IBA
- SCN10A (sodium voltage-gated channel alpha subunit 10): involved in, IEA

Further genes annotated to more specific terms (8):
- SCN1A (sodium voltage-gated channel alpha subunit 1)
- KIT (KIT proto-oncogene, receptor tyrosine kinase)
- PTPRQ (protein tyrosine phosphatase receptor type Q)
- TMC2 (transmembrane channel like 2)
- CHRNA10 (cholinergic receptor nicotinic alpha 10 subunit)
- KCNQ1 (potassium voltage-gated channel subfamily Q member 1)
- TMEM87A (transmembrane protein 87A)
- TMEM120A (transmembrane protein 120A)
